Gene list: PMC5823400-pone.0191227.s003.xlsx-Up Down Regulated genes-Unnamed 1
Species: Homo sapiens
Database: Enrichr library Rummagene signatures
Study: PMC5823400
Set type: gene sets mined from supplementary tables of open-access papers
Resource: https://rummagene.com/

Labelled up (809):
PARP9, CD200, SLC46A1, EIF2AK2, ZYG11B, ERO1A, TOR1AIP2, EHD1, CD14, THRA, NOS2, TAP1, MVK, BAK1, CHMP5, UGDH, CMTR2, RGS16, PVR, BTBD3, SMN1, OSBPL1A, EFNA1, AMIGO3, KCNMB1,
SPTLC2, BRWD3, CCL4, MBOAT1, ANKFY1, DUSP1, GFPT2, SLC39A2, DEFB4A, OCIAD2, PTPN12, PIM1, NFKBIE, PMEPA1, ST3GAL6, TNFSF10, RTP4, TANK, ANAPC5, TGIF1, MIA3, IVNS1ABP, YPEL2, FOXA3, TNPO1,
DDHD2, CXCR4, GPR65, SGK1, DAXX, IKBKB, KDM2A, LRRC8D, TNFRSF1A, DMBT1, CDH16, TNFAIP6, HABP4, LDHA, SEMA4D, KAT6A, SORL1, KLF4, GATD1, PSMA1, IL6ST, LGALS3BP, CD276, SLC7A5, EHD3,
ABO, TM7SF2, PELI1, MXD3, SERTAD1, CRYM, PSD3, MAMDC2, NAV3, N4BP1, CDCA7L, RNF128, IRF9, PFKFB3, SBNO2, TMEM168, AREG, TIMP1, BASP1, C5AR2, TFPI2, DNAJB9, STARD10, CFLAR, CMTM3,
LARP7, TLE5, CD55, YTHDC2, BDH1, USF1, MMP9, PIK3R5, MEFV, PLSCR1, SRGN, ALOX15, CRLF3, PLOD2, MOV10, SRXN1, ZNF281, CDKN1A, TRANK1, DRAM1, CASP4, FAS, ARPC3, SOD2, HSPA5,
FOXK1, BCL2A1, SCLY, HSPA2, PLLP, VCAM1, PARP3, CCL3, SLC25A19, SSH2, SLC37A1, HYCC2, CMTM8, TAPBPL, CYCS, RAB20, RNF114, SMN2, TSPAN17, SMIM3, ARRDC2, MFAP4, SLC66A3, SH3BP4, ZBP1,
PSME3IP1, BCAR1, CCL2, APOLD1, NFIL3, MMP19, THEMIS2, TMEM50A, GLIPR2, AGPAT3, SPTY2D1, FASN, GRIPAP1, TXNIP, BICC1, TCAF2C, RHOJ, CPEB4, HMOX2, ARHGEF28, SELENBP1, PLAC8, PPP2R3C, PARM1, RBMS1,
COBLL1, ISG20, CNOT6L, ARMC8, CCL4L2, MTHFD2, CD40, PSME2, NCF1, ZNF292, PROS1, APOA1, UGT8, RHOQ, COX15, LST1, ATAD1, LTF, STRA6, SLC1A1, ZC3HAV1, IL13RA1, GNAI2, MT2A, SIDT2,
LRRC8E, ZNF217, PLAUR, BCL3, STK38L, GNG5, IL4R, FBXO33, STAT2, EDN1, ALOX15B, TRIM25, SLC7A2, MTHFS, FLRT2, NOSTRIN, DCLK1, NFIA, SEMA4B, CXCL3, FCER1G, CCL18, VPS37C, STARD3NL, DHX58,
ADAMTS1, ARHGEF2, WIPI1, RPS6KA3, PTAFR, TCAF2, TBC1D24, MAPRE2, UBE2L6, LAP3, S100A8, LGMN, CCL5, TNC, USP18, ECM1, VMP1, CTSH, MAGI1, RFX5, TMEM51, XDH, NCF1B, TMEM140, TACSTD2,
HAUS4, PRSS22, BAZ1A, SPI1, PABPC1L, USP54, CTSZ, MXD1, PCSK6, NDUFV2, NLRC5, STX6, TGM2, SMIM19, USP20, SLC25A28, CDK12, PTX3, CD48, RNF183, TGM3, RESF1, SP140, OPTN, RHBDL2,
BCKDHA, TRIM16, TAPBP, B4GALT5, NCKAP1L, APRT, ETS1, MBP, NCF1C, C3, TRIM16L, TGFBI, LDAF1, NCF4, LEO1, BAG4, CD9, CSF3, TIMP2, RASL12, CCDC138, MBD2, POLR1B, FCN1, RNF19B,
EIF6, DKK1, TRIM21, JAML, UBD, RIPOR3, RTP3, CCDC6, ADA, LRRC25, RASL11B, ID3, LPO, NFATC1, PML, WDFY2, IGSF5, ERRFI1, ECH1, NR4A2, CD44, CX3CL1, NCOA7, STAT3, CASP1,
KLF10, SERPINF2, GPD2, IFIT2, IFFO2, DUSP16, SAT1, MAP3K8, S100A14, SLCO4A1, CASP7, CDADC1, H1-0, ICAM1, CD68, EFHD2, ZSWIM6, PSMB9, IFI27L1, PDCD4, CITED1, OSMR, ARRB1, BPNT2, PALMD,
PTGS2, ZFP36L2, KPNA3, HELZ, EFNA5, TBC1D9, CYP1A1, INPP5F, TRIB2, XRN2, NFKB2, JARID2, TENT5B, CXCR1, ISG15, CLDN3, MATK, RDH12, ZFP36, UPF2, UBA7, AQP3, TPMT, CRTC3, BIRC3,
CCL20, WDFY4, ADAMTS4, MAFF, SIK3, STBD1, KCTD10, GPX7, CYRIB, MXI1, DDX19B, CCDC82, FMNL3, GRAMD2B, ATF3, HEXIM2, PISD, PDE4B, CTSC, GDAP2, LGALS9C, CDC42BPA, NAMPT, RAB8B, COTL1,
PIK3AP1, MANSC1, PLEKHA4, RIPK2, HMOX1, SQOR, CBR3, SCNN1G, CD83, SLC34A2, BCAR3, SMNDC1, IL1RAP, RRAD, RMND5B, LYZ, SUSD6, PLPP3, BLOC1S5, LAPTM5, CCNL1, LIPA, MLKL, RALGDS, PDIA3,
EMP3, ELF3, KIF2A, TNIP1, SLC6A14, HCK, SUSD2, SLC25A16, TRAF2, ADHFE1, LYN, DNAJB6, PIP4K2B, MICALL2, CASP3, SLFN13, CXCL16, SLC9A7, OLR1, MX1, CHI3L1, MAP7D1, MMP7, PNPLA2, SLC7A7,
ITGAV, NFKBID, PNPT1, SMARCA4, GRN, FZD4, SAMSN1, SP140L, CLMN, TIFA, RELL1, CA4, ARHGAP26, STRN3, HOMER2, MANF, TFAP2A, TJP3, SLC1A4, CXCL6, SNX6, EVA1C, RASA2, FICD, PILRB,
ITGA2, AIF1, CREB3L1, CCDC112, RELB, GNAI3, SMAD3, RGS19, CREB3L4, WARS1, ANTXR2, GCNT1, CDK6, AMPD2, SEMA6A, MGME1, TREM1, GMFG, WWC1, SLC15A2, GTF2B, CASP5, CCR1, SERPINB1, EFHD1,
RIMKLB, MAPK1IP1L, SHROOM3, SLC16A3, PSME1, LTB, SELL, AFAP1, GPR27, OAF, NFE2L2, IFIH1, CKAP4, PDPN, TUT7, FRK, TANGO2, IFIT1, CEBPD, IL6, ITGAL, CD82, ZC3H12A, EPHX1, DUSP10,
SH3TC2, ZRSR2P1, BMP2, WTAP, MVP, SPRY2, GNA15, SNX16, CHSY1, FHDC1, RETN, ALAS1, IER5, BAG5, CHST15, HPGD, GPX3, COX7A1, HLF, FXYD5, IER3, FLNB, NFKB1, CRELD1, MMP1,
IL1A, NOL4L, OTUD4, CDH3, TENT2, CYBA, ARL4A, ARID4B, DNAJB1, PSTPIP1, TSPAN1, ABHD2, AKIRIN2, TDRD7, PARP12, TBC1D14, NFKBIA, PPP1R18, SVIL, SAV1, HP, CA2, RAMAC, IL10RB, RNF121,
ZFAND2A, PSMB8, CXCL1, ACOX2, DNAJB5, PSMA2, PTPRE, ORC5, XAF1, BAG3, FABP3, SDCBP, RAMACL, ERCC5, ATP6V1E1, TRIM14, IFNAR2, ARG2, ZRSR2, STAT1, CELSR2, PDGFRA, SELP, TLR2, RCAN1,
PDXK, RND1, TGFB2, S100A4, IL18BP, RNF31, AP3S2, MTERF1, H1-10, IFI27L2, FTH1, TRAF3, SRL, QSOX1, NR3C2, KLHL8, SPG21, TMEM138, IER5L, KRT19, RPP14, CAPRIN2, ZNFX1, FNBP1, PHF11,
SEC62, CTSS, GPN2, BACE2, PATZ1, SERPINB5, MITD1, ZNF414, CTDSPL, CD53, TRIP10, EPM2AIP1, ETS2, CD47, GRK5, PLAT, CDC42EP3, GPAM, APBB1IP, PPP1R15A, C2, RSAD2, IL1RN, CLSTN1, USP41P,
ARHGAP19, CALCOCO2, GSAP, SPPL2A, TMPRSS2, IPMK, SELE, GPD1L, AK4, WDR18, CCDC86, FAM110C, PRICKLE3, SDC4, PTPN1, AP4S1, IL6R, ADM, PPM1K, IL1B, RIGI, CPOX, DST, IPCEF1, SLFN11,
NCF2, LBP, NPNT, BMP1, TLR4, FAM114A1, S100A9, MARCKSL1, KLK10, TEX261, SDS, TNF, EPSTI1, TMEM106A, CRELD2, PTPN2, FAM221A, LGALS9B, GNG5B, PPP1R3C, TPD52L1, SMG7, PHF20, PXDN, RBM43,
MTMR4, EFHC1, PRICKLE1, CSNK1A1, SREBF1, DENND11, CACNA1H, PARD3, CSTB, IFIT1B, MT1X, RASSF1, MBLAC2, SOCS1, TENT4B, C1S, CCL3L1, GMIP, B4GALT1, SMAP2, RRAGD, MX2, NFKBIB, ACP2, SLA,
TYROBP, IL20RA, SSBP3, RAB30, KIAA1217, GBP5, LGALS9, HK2, DENND5A, OLFML2A, IKBKE, PARP14, DHRS3, KRT15, MPEG1, RYR3, ELMO2, AGR2, METRNL, PSMB10, PSMF1, VCPIP1, SP100, JADE1, CYLD,
MOCOS, IFI27, AK4P3, ZNF236, PMAIP1, CPNE8, F2RL2, E2F2, AGO2, STK4, UPP1, SYTL2, IGFBP3, TRIM8, NECTIN2, CCL4L1, DEFB1, JUNB, DEFB4B, ATRAID, SZRD1, CORO1A, SREK1, ATXN3, ERBIN,
HAS3, CSF1, GSR, ARFGEF2, LRRC2, TRIB1, MS4A8, NRP2, CXCL2, C1R, DDX24, KCNJ15, PLAU, SLC2A6, PLEKHH3, UGCG, ANGPTL4, FCN2, CFB, NFKBIZ, NHSL1, DNAJC3, HIF1A, CSNK1D, HPR,
SPCS3, PLEKHO2, ADRB2, KCTD11, MFHAS1, CXCL5, CCL3L3, ICOSLG, PGS1
